Relations of Homo sapiens BOD1L2 in curated interaction databases, through Pathway Commons

BOD1L2 interacts with ATG4A (BioGRID) [PMID 33961781]; BOD1 (IntAct/BioGRID) [PMID 26186194, 28514442, 33961781]; BPGM (BioGRID) [PMID 33961781]; CRX (IntAct/BioGRID) [PMID 32296183]; DCP1B (BioGRID) [PMID 33961781]; FMN2 (BioGRID) [PMID 33961781]; LHX4 (IntAct/BioGRID) [PMID 32296183]; LINC03122 (BioGRID) [PMID 33961781]; MEOX2 (BioGRID) [PMID 32296183]; MSL3 (BioGRID) [PMID 33961781]; PRKAR1B (IntAct/BioGRID) [PMID 32296183]; TAF1 (BioGRID) [PMID 31753913]; TRAF2 (IntAct/BioGRID) [PMID 32296183].